Organism: Homo sapiens
Source: Harmonizome dataset CTD Gene-Chemical Interactions
Set type: chemical
Association: gene-chemical associations by manual literature curation
Measurement: association by literature curation

Genes (7):
CHGB, EDN1, TGFB1, NPY, ACHE, CHRM2, FOS

Gene list: Oxotremorine
A N-alkylpyrrolidine that has formula C12H18N2O. (Chemical Entities of Biological Interest Ontology, CHEBI_7851)
Link: http://ctdbase.org/detail.go?type=chem&acc=D010095
